microRNA set: positive regulation of protein localization to nucleus
Species: Homo sapiens
Database: miEAA, miRPathDB GO Biological process mature

microRNAs (24):
- hsa-miR-126-3p
- hsa-miR-1301-3p
- hsa-miR-130a-3p
- hsa-miR-138-5p
- hsa-miR-143-3p
- hsa-miR-155-5p
- hsa-miR-15b-5p
- hsa-miR-16-5p
- hsa-miR-193b-3p
- hsa-miR-199a-3p
- hsa-miR-199a-5p
- hsa-miR-205-5p
- hsa-miR-22-3p
- hsa-miR-223-3p
- hsa-miR-23a-3p
- hsa-miR-23b-3p
- hsa-miR-31-5p
- hsa-miR-378a-3p
- hsa-miR-422a
- hsa-miR-451a
- hsa-miR-484
- hsa-miR-625-3p
- hsa-miR-668-3p
- hsa-miR-935
